Organism: Homo sapiens
Source: Gene Ontology annotations
Aspect: biological process
Evidence codes: IDA direct assay

Genes annotated directly (1):
- PLAU (plasminogen activator, urokinase): involved in, IDA PMID:8837777

Further genes annotated to more specific terms (3):
EFEMP2, APOD, SERPINE1

GO term: regulation of smooth muscle cell-matrix adhesion
Any process that modulates the frequency, rate or extent of smooth muscle cell-matrix adhesion.
Identifier: GO:2000097
Parent terms: is a regulation of cell-matrix adhesion
Regulates: regulates smooth muscle cell-matrix adhesion
Child terms with annotated genes: positive regulation of smooth muscle cell-matrix adhesion (1); negative regulation of smooth muscle cell-matrix adhesion (2)
